# TG(18:2(9Z,12Z)/20:3n6/20:4(5Z,8Z,11Z,14Z))

Organism: Homo sapiens
Source: Harmonizome dataset HMDB Metabolites of Enzymes
Set type: metabolite
Association: protein-metabolite associations by manual literature curation
Measurement: association by literature curation

Genes (34):
MTTP, SLC27A1, CES1, CPT1A, APOA1, LPL, PNPLA3, APOA5, CD36, APOA4, CETP, MOGAT1, P4HB, MOGAT2, APOE, DGAT2, DGAT1, CEL, LIPA, LIPG, CPT1B, LIPC, PNLIP, PNLIPRP2, PNLIPRP1,
PNPLA4, MGLL, APOC3, MOGAT3, LIPE, LIPF, CPT2, APOB, PLB1

Link: http://www.hmdb.ca/metabolites/HMDB52670
